# Coxa Valga

Organism: Homo sapiens
Source: Rat Genome Database disease ontology annotations
Evidence codes: IAGP association of genotype and phenotype

Hip deformity in which the angle between the femoral neck and its shaft is increased. It may be congenital, acquired, or developmental.

Genes annotated directly (17):
- AFG2A (AAA ATPase AFG2A): IAGP from ClinVar PMID:25741868
- AHCY (adenosylhomocysteinase): IAGP from ClinVar PMID:25741868
- ATP7A (ATPase copper transporting alpha): IAGP from ClinVar PMID:18414213
- CACNA1C (calcium voltage-gated channel subunit alpha1 C): IAGP from ClinVar PMID:25741868
- EXT1 (exostosin glycosyltransferase 1): IAGP from ClinVar PMID:25741868
- FANCB (FA complementation group B): IAGP from ClinVar PMID:25741868
- FARS2 (phenylalanyl-tRNA synthetase 2, mitochondrial): IAGP from ClinVar PMID:25741868
- FN1 (fibronectin 1): IAGP from ClinVar PMID:25741868
- IARS2 (isoleucyl-tRNA synthetase 2, mitochondrial): IAGP from ClinVar PMID:25741868
- KCNQ3 (potassium voltage-gated channel subfamily Q member 3): IAGP from ClinVar PMID:28492532
- MORC2 (MORC family CW-type zinc finger 2): IAGP from ClinVar PMID:25741868
- NEXMIF (neurite extension and migration factor): IAGP from ClinVar PMID:28492532
- PEX6 (peroxisomal biogenesis factor 6): IAGP from ClinVar PMID:15542397
- PURA (purine rich element binding protein A): IAGP from ClinVar PMID:25741868
- SETD5 (SET domain containing 5): IAGP from ClinVar PMID:25741868
- TCF4 (transcription factor 4): IAGP from ClinVar PMID:16199547
- ZDHHC9 (zDHHC palmitoyltransferase 9): IAGP from ClinVar

Identifier: DOID:9003703
Synonyms: Acquired Coxa Valga; acquired coxa valgas; Acquired Coxa Valgus; Congenital Coxa Valga; Congenital Coxa Valgas; Congenital Coxa Valgus
Parent terms: is a bone disease; is a Bone Retroversion
